Organism: Homo sapiens
Source: Gene Ontology annotations
Aspect: biological process
Evidence codes: IMP mutant phenotype; ISS sequence or structural similarity

Genes annotated directly (2):
- CLASP1 (cytoplasmic linker associated protein 1): involved in, IMP PMID:12837247
- FKBP4 (FKBP prolyl isomerase 4): involved in, ISS

Further genes annotated to more specific terms (35):
- TAOK1 (TAO kinase 1)
- FGF13 (fibroblast growth factor 13)
- CAMSAP2 (calmodulin regulated spectrin associated protein family member 2)
- MAP2 (microtubule associated protein 2)
- CLASP2 (cytoplasmic linker associated protein 2)
- TBCD (tubulin folding cofactor D)
- KATNB1 (katanin regulatory subunit B1)
- GAS2L2 (growth arrest specific 2 like 2)
- HDAC6 (histone deacetylase 6)
- SPEF1 (sperm flagellar and cilia associated 1)
- MID1IP1 (MID1 interacting protein 1)
- APC (APC regulator of Wnt signaling pathway)
- APC2 (APC regulator of Wnt signaling pathway 2)
- TTBK2 (tau tubulin kinase 2)
- HDGFL3 (HDGF like 3)
- ARHGEF2 (Rho/Rac guanine nucleotide exchange factor 2)
- EML2 (EMAP like 2)
- CKAP2 (cytoskeleton associated protein 2)
- MAPRE1 (microtubule associated protein RP/EB family member 1)
- GAS2L1 (growth arrest specific 2 like 1)
- STMN2 (stathmin 2)
- TPX2 (TPX2 microtubule nucleation factor)
- CLIP3 (CAP-Gly domain containing linker protein 3)
- ARHGEF7 (Rho guanine nucleotide exchange factor 7)
- TRIM54 (tripartite motif containing 54)
- NAV3 (neuron navigator 3)
- INPP5J (inositol polyphosphate-5-phosphatase J)
- BMERB1 (bMERB domain containing 1)
- CDH5 (cadherin 5)
- DYRK1A (dual specificity tyrosine phosphorylation regulated kinase 1A)
- ATXN7 (ataxin 7)
- CIB1 (calcium and integrin binding 1)
- MAP1B (microtubule associated protein 1B)
- TUBB4A (tubulin beta 4A class IVa)
- SNCA (synuclein alpha)

GO term: negative regulation of microtubule polymerization or depolymerization
Any process that stops, prevents, or reduces the frequency, rate or extent of microtubule polymerization or depolymerization.
Identifier: GO:0031111
Synonyms: down regulation of microtubule polymerization or depolymerization; down-regulation of microtubule polymerization or depolymerization; downregulation of microtubule polymerization or depolymerization
Parent terms: is a regulation of microtubule polymerization or depolymerization; is a negative regulation of cytoskeleton organization
Regulates: negatively regulates microtubule polymerization or depolymerization
Child terms with annotated genes: negative regulation of microtubule depolymerization (25); negative regulation of microtubule polymerization (12)
